GO term: positive regulation of protein sumoylation
Species: Xenopus tropicalis
Database: Gene Ontology annotations
Description: Any process that activates or increases the frequency, rate or extent of the addition of SUMO groups to a protein.
Identifier: GO:0033235
Synonyms: positive regulation of sumoylation
Parent terms: is a regulation of protein sumoylation; is a positive regulation of protein modification by small protein conjugation or removal
Regulates: positively regulates protein sumoylation
Aspect: biological process
Evidence codes: IEA electronic annotation

Genes annotated directly (1):
- rwdd3 (RWD domain containing 3): acts upstream of or within, IEA
